Set: PMC7037239 F1
Species: Homo sapiens
Database: Enrichr library PFOCR Pathways 2023
Study: PMC7037239
Set type: genes read from a pathway figure of a published paper
Resource: https://pfocr.wikipathways.org/

Genes (10):
STAT3, GAB2, MYC, JUN, MTOR, MAK, IL15, JAK1, JAK3, GRB2
